Organism: Homo sapiens
Source: DGIdb

Targets (5):
- AR (androgen receptor): DTC
- CYP2D6 (cytochrome P450 family 2 subfamily D member 6 (gene/pseudogene)): DTC
- IDH1 (isocitrate dehydrogenase (NADP(+)) 1): DTC
- KCNH2 (potassium voltage-gated channel subfamily H member 2): DTC
- NFE2L2 (NFE2 like bZIP transcription factor 2): DTC

Compound: GNF-PF-3889
